Hypoplastic pelvis
Homo sapiens, Enrichr library DisGeNET

Set type: genes associated with a disease
Resource: https://www.disgenet.org

Genes (12):
- CCDC8 (coiled-coil domain containing 8 subunit of 3M complex)
- CEP120 (centrosomal protein 120)
- COL2A1 (collagen type II alpha 1 chain)
- CUL7 (cullin 7)
- ERCC6 (ERCC excision repair 6, chromatin remodeling factor)
- ERCC8 (ERCC excision repair 8, CSA ubiquitin ligase complex subunit)
- NSDHL (NAD(P) dependent 3-beta-hydroxysteroid dehydrogenase NSDHL)
- OBSL1 (obscurin like cytoskeletal adaptor 1)
- POC1A (POC1 centriolar protein A)
- PORCN (porcupine O-acyltransferase)
- WNT3 (Wnt family member 3)
- WNT7A (Wnt family member 7A)
